ZOPOLRESTAT
Homo sapiens, Probes & Drugs

Targets (5):
- AKR1B10 (aldo-keto reductase family 1 member B10): biochemical pActivity 6.21
- AKR1B7: biochemical pActivity 7.31
- AKR1A1 (aldo-keto reductase family 1 member A1): biochemical pActivity 4.99
- AKR1B1 (aldo-keto reductase family 1 member B): inhibitor, modulator; biochemical pActivity 4.41
- GLO1 (glyoxalase I): biochemical pActivity 8.92
